decreased maternal body weight gain
Mus musculus, Mouse Genome Informatics, Mammalian Phenotype annotations of single-gene genotypes

reduction in the expected amount of female body weight gain during pregnancy

Identifier: MP:0012699
Synonyms: reduced maternal body weight gain
Parent terms: is a abnormal maternal body weight gain

Genes whose perturbation gives this phenotype (1):
- Tcf23 (transcription factor 23): Tcf23<em1Hoi>/Tcf23<em1Hoi> PMID:39014976
